Set: Cataract autosomal recessive congenital 2
Species: Homo sapiens
Database: Enrichr library Rare Diseases AutoRIF ARCHS4 Predictions
Set type: genes associated with a disease
Resource: https://amp.pharm.mssm.edu/geneshot/

Genes (200):
TRIM28, CLUH, INTS1, NUCB1, ITGB5, PLXNB2, NFE2L1, RAD23B, AP3D1, PRRC2A, ACTN1, PGAP6, CDC42EP1, SERINC2, LZTS2, UBE3C, SND1, NPLOC4, UBTD1, EIF3B, SLC9A1, GCN1, CLCN7, PTPN23, FKBP10,
SURF4, UPF1, MYO1C, CANT1, NACC1, KDELR1, TPD52L2, CEP170B, ARHGEF11, LMNA, RAB11FIP5, INPPL1, ZC3H7B, ZDHHC5, SEC16A, SHB, KDM5C, SQSTM1, CYFIP1, CTNND1, NIBAN2, SCYL1, NAGLU, SLC39A14, LAMB1,
LAMP1, GIPC1, PCNX3, GTF3C1, HDLBP, CALR, SCRIB, SACK1G, DDB1, EIF4G1, NELFB, SEC61A1, CTNNA1, ARHGAP35, ABCD1, ADAM15, LSR, POFUT2, KIAA2013, CDC42BPB, CNOT12, FBXL19, MGAT4B, SHC1, PIEZO1,
SDC1, BOK, SORBS3, SENP3, JUP, PTPA, ATG9A, CHPF, SCAF1, TMEM184B, SERPINH1, RRBP1, TJP2, ANKRD52, PTK7, NOP9, GALNT2, DAG1, LONP1, AKT1S1, ATRN, PLEKHM2, CUL7, AJUBA, ZSWIM8,
ALDH4A1, MAN1B1, SDF4, SLC27A4, VCP, SPATA20, GAA, ERF, ACADVL, CHPF2, PVR, CENPB, SMG5, ACTN4, CAPNS1, CD151, BCAR1, DVL1, RUSF1, PLOD1, CAPN1, TRIP10, CERS2, TMEM63B, LRRC59,
PCYT2, BAG6, NDST1, EPHB4, DAPK3, BLTP2, MYH9, PLCB3, PTPRK, TMEM129, RANGAP1, ABL1, CLPTM1, LASP1, TAOK2, COL18A1, PACSIN3, LRP5, PDIA4, APLP2, SLC4A2, BSG, MINK1, FLNA, TMEM214,
NOMO1, SLC39A7, ZNF768, MYOF, TRAF7, UBR4, NECTIN2, SUPT6H, GBF1, HMGXB3, CARM1, CORO1B, SLC12A4, GPR107, PNPLA6, GANAB, STRN4, NOMO2, RPN1, ICMT, PHRF1, PLXNA1, PRKCSH, LAMA5, LAMC1,
ARFGAP1, COPG1, P4HB, FLNB, TMEM250, PSMD3, POR, HYOU1, EXOC7, RHBDF1, LAMB2, SNX33, TM9SF4, FLII, EPS8L2, TEAD3, TMBIM1, INF2, KIF1C, AKT1, TSPAN9, KIF13A, TBC1D9B, SLC38A10, MOGS
